Gene list: Proteoglycan Catabolic Process (GO:0030167)
Species: Homo sapiens
Database: Enrichr library GO Biological Process 2026
Set type: genes annotated to a Gene Ontology biological process
Resource: http://www.geneontology.org/

Genes (17):
- ADAMTS12 (ADAM metallopeptidase with thrombospondin type 1 motif 12)
- ADAMTS4 (ADAM metallopeptidase with thrombospondin type 1 motif 4)
- ARSB (arylsulfatase B)
- GALNS (galactosamine (N-acetyl)-6-sulfatase)
- GLB1 (galactosidase beta 1)
- GNS (glucosamine (N-acetyl)-6-sulfatase)
- GPC1 (glypican 1)
- GUSB (glucuronidase beta)
- HPSE (heparanase)
- HPSE2 (heparanase 2 (inactive))
- HYAL1 (hyaluronidase 1)
- HYAL4 (hyaluronidase 4)
- IDUA (alpha-L-iduronidase)
- NAGLU (N-acetyl-alpha-glucosaminidase)
- SGSH (N-sulfoglucosamine sulfohydrolase)
- SULF1 (sulfatase 1)
- SULF2 (sulfatase 2)
